Organism: Homo sapiens
Source: Enrichr library Rummagene signatures
Set type: gene sets mined from supplementary tables of open-access papers
Resource: https://rummagene.com/

Labelled down (24):
ZC3H4, DEK, HSP90AB1, ST13, DOCK5, AKAP17BP, FOXA1, TGOLN2, SRRM2, HSP90AA1, AKAP8L, PRPF38A, NSUN2, HTATSF1, AKAP8, NASP, HNRNPU, HSP90AA4P, ST13P4, HSP90AB3P, ST13P5, IGFBP1, NOP14, AKAP17A

Gene set: PMC7958140-13073 2021 859 MOESM15 ESM.xlsx-Two fold-Phospho Down 2 Fold At 24Hpi RNA Splicing
Study: PMC7958140
